# 3-acetyl-7-hydroxy-2H-chromen-2-one

Organism: Homo sapiens
Source: DSigDB
Evidence: PubChem bioassay activity

Targets (10):
- BCL2L1 (BCL2 like 1)
- CBFB (core-binding factor subunit beta)
- DRD1 (dopamine receptor D1)
- GMNN (geminin DNA replication inhibitor): Potency 18.3564 uM; Potency 20.5962 uM
- KCNJ1 (potassium inwardly rectifying channel subfamily J member 1)
- KCNQ1 (potassium voltage-gated channel subfamily Q member 1)
- KLK7 (kallikrein related peptidase 7)
- RUNX1 (RUNX family transcription factor 1)
- S1PR1 (sphingosine-1-phosphate receptor 1): EC50 4.14 uM
- S1PR4 (sphingosine-1-phosphate receptor 4): EC50 1.88 uM
